# leukemia inhibitory factor signaling pathway (GO:0048861)

Organism: Mus musculus
Source: miEAA, GO Annotations indirect mature

microRNAs (33):
mmu-miR-1187, mmu-miR-1198-5p, mmu-miR-1199-5p, mmu-miR-128-3p, mmu-miR-130a-3p, mmu-miR-142a-3p, mmu-miR-144-3p, mmu-miR-149-5p, mmu-miR-1896, mmu-miR-1934-5p, mmu-miR-223-3p, mmu-miR-24-3p, mmu-miR-27a-3p, mmu-miR-27b-3p, mmu-miR-301b-3p, mmu-miR-3097-3p, mmu-miR-329-3p, mmu-miR-362-3p, mmu-miR-425-5p, mmu-miR-431-5p, mmu-miR-466a-5p, mmu-miR-466d-5p, mmu-miR-466e-5p, mmu-miR-466i-5p, mmu-miR-466k,
mmu-miR-466l-5p, mmu-miR-466p-5p, mmu-miR-5099, mmu-miR-511-3p, mmu-miR-669e-5p, mmu-miR-673-5p, mmu-miR-713, mmu-miR-717
